# Cerebral Hemorrhage

Organism: Rattus norvegicus
Source: Rat Genome Database disease ontology annotations
Evidence codes: IDA direct assay; IEP expression pattern; IMP mutant phenotype; ISO sequence orthology

Bleeding into one or both CEREBRAL HEMISPHERES including the BASAL GANGLIA and the CEREBRAL CORTEX. It is often associated with HYPERTENSION and CRANIOCEREBRAL TRAUMA.

Genes annotated directly (99):
- Mt1a (metallothionein 1a): IEP PMID:16034371
- Bdnf (brain-derived neurotrophic factor): ISO PMID:20818776
- Vegfa (vascular endothelial growth factor A): ISO from CTD PMID:17888890
- Bcl2l1 (Bcl2-like 1): ISO from CTD PMID:12721362
- Nqo1 (NAD(P)H quinone dehydrogenase 1): treatment, IEP PMID:29050310
- Cntf (ciliary neurotrophic factor): ISO from CTD PMID:11701153
- Ptgs2 (prostaglandin-endoperoxide synthase 2): IEP PMID:21385433; ISO PMID:21385433
- Sqstm1 (sequestosome 1): IEP PMID:23884876
- Kat6b (lysine acetyltransferase 6B): ISO from ClinVar PMID:25741868
- Mir23a (microRNA 23a): ISO PMID:29771433 | ameliorates, IMP PMID:33403590
- Fto (FTO, alpha-ketoglutarate dependent dioxygenase): ISO PMID:34102854
- Casp3 (caspase 3): ISO from CTD PMID:17971790 | ameliorates, IEP PMID:31376096 | treatment, IEP PMID:28096675
- Casp9 (caspase 9): treatment, IEP PMID:28096675
- Apoe (apolipoprotein E): ISO PMID:19251191
- Plau (plasminogen activator, urokinase): ISO from CTD PMID:1265806
- Bcl2 (BCL2, apoptosis regulator): ISO from CTD PMID:12721362
- Aqp4 (aquaporin 4): IEP PMID:25545558
- Map1lc3a (microtubule-associated protein 1 light chain 3 alpha): IEP PMID:23884876
- Cfh (complement factor H): severity, ISO PMID:21871809
- Mmp9 (matrix metallopeptidase 9): ISO from CTD PMID:14630814; ISO PMID:17021183
- Itgb3 (integrin subunit beta 3): ISO from CTD PMID:9445356
- Mir152 (microRNA 152): treatment, IDA PMID:31982825
- Serpina3n (serpin family A member 3N): ISO PMID:12126519
- Bax (BCL2 associated X, apoptosis regulator): ISO from CTD PMID:12721362
- Plat (plasminogen activator, tissue type): ISO from CTD PMID:10501537 | severity, ISO PMID:25673638 | treatment, IDA PMID:12220690
- Notch1 (notch receptor 1): ISO from ClinVar PMID:25741868
- Col4a1 (collagen type IV alpha 1 chain): ISO from OMIM; ISO from ClinVar PMID:16159887; ISO from CTD PMID:16598045; 1 more
- Col4a2 (collagen type IV alpha 2 chain): ISO from CTD; ISO from OMIM; ISO from ClinVar PMID:16199547 | susceptibility, ISO PMID:28954878
- Serpinc1 (serpin family C member 1): ISO from CTD PMID:6636041
- Csf3 (colony stimulating factor 3): treatment, ISO PMID:19169816
- Pomc (proopiomelanocortin): ISO from CTD PMID:6254450
- Thbs2 (thrombospondin 2): IEP PMID:20136391
- Nfkbia (NFKB inhibitor alpha): IDA PMID:20150961
- Ace (angiotensin I converting enzyme): ISO from ClinVar PMID:10099885; ISO from CTD PMID:15277638; ISO from ClinVar PMID:20093180
- Il1b (interleukin 1 beta): ameliorates, IEP PMID:31376096
- Mir126a (microRNA 126a): ameliorates, IMP PMID:32160957
- Anxa1 (annexin A1): IEP PMID:16034371
- Apex1 (apurinic/apyrimidinic endodeoxyribonuclease 1): IEP PMID:15344903
- Relb (RELB proto-oncogene, NF-kB subunit): IDA PMID:17250675
- Rela (RELA proto-oncogene, NF-kB subunit): IDA PMID:17250675
- Dag1 (dystroglycan 1): IEP PMID:25545558
- Bnip3l (BCL2 interacting protein 3 like): IEP PMID:23771482
- Thbs1 (thrombospondin 1): IEP PMID:20136391
- Mpz (myelin protein zero): ISO from ClinVar PMID:10764043
- F8 (coagulation factor VIII): ISO from ClinVar PMID:21883705
- Slc24a1 (solute carrier family 24 member 1): IEP PMID:23564126
- Itgav (integrin subunit alpha V): ISO PMID:16102435; ISO from CTD PMID:9445356
- Becn1 (beclin 1): IEP PMID:23884876
- Nsd1 (nuclear receptor binding SET domain protein 1): ISO from ClinVar PMID:12464997
- Il6 (interleukin 6): ameliorates, IEP PMID:31376096
- Iars2 (isoleucyl-tRNA synthetase 2, mitochondrial): ISO from ClinVar PMID:25741868
- Tnf (tumor necrosis factor): ameliorates, IEP PMID:31376096
- Itgb2 (integrin subunit beta 2): ISO PMID:18615643
- Nfkb1 (nuclear factor kappa B subunit 1): IDA PMID:17250675
- F7 (coagulation factor VII): ISO from CTD PMID:16671457 | treatment, ISO PMID:16671457
- Ireb2 (iron responsive element binding protein 2): treatment, IEP PMID:29386206
- Atp6v1a (ATPase H+ transporting V1 subunit A): IEP PMID:30307711
- Ptch1 (patched 1): ISO from ClinVar PMID:25637381
- Itga2 (integrin subunit alpha 2): ISO from ClinVar PMID:25741868
- Mmp3 (matrix metallopeptidase 3): ISO from CTD PMID:17971790
- Mir140 (microRNA 140): ameliorates, IMP PMID:31376096
- Hmox1 (heme oxygenase 1): ISO from CTD PMID:12401953
- Plod3 (procollagen-lysine, 2-oxoglutarate 5-dioxygenase 3): ISO from ClinVar PMID:25741868
- Kdr (kinase insert domain receptor): ISO from CTD PMID:17888890
- Lcn2 (lipocalin 2): IEP PMID:23416150
- C3 (complement C3): IEP PMID:17114852
- Flt1 (Fms related receptor tyrosine kinase 1): IEP PMID:17888890; ISO from CTD PMID:17888890
- Cd14 (CD14 molecule): IEP PMID:19534684
- Psen1 (presenilin 1): ISO PMID:16079160
- Mt2 (metallothionein 2): IEP PMID:16034371
- Npy (neuropeptide Y): IEP PMID:15068713
- F2 (coagulation factor II, thrombin): severity, ISO PMID:21244583
- Spp1 (secreted phosphoprotein 1): ISO from CTD PMID:20440599
- Nppb (natriuretic peptide B): ISO from CTD PMID:19803787
- Rad21 (RAD21 cohesin complex component): severity, IMP PMID:36538854
- Mmp2 (matrix metallopeptidase 2): ISO from CTD PMID:10698078
- Casp8 (caspase 8): ISO from CTD PMID:17971790 | treatment, IEP PMID:28096675
- Casp12 (caspase 12): treatment, IEP PMID:28544790
- Gdnf (glial cell derived neurotrophic factor): treatment, IMP PMID:21311297
- Hp (haptoglobin): ISO PMID:20016097 | treatment, ISO PMID:20016097
- Il1rn (interleukin 1 receptor antagonist): IEP PMID:22707991 | treatment, ISO PMID:14753487
- Dcx (doublecortin): IEP PMID:24144742
- Ca2 (carbonic anhydrase 2): IEP PMID:30307711
- Abcb11 (ATP binding cassette subfamily B member 11): ISO from ClinVar PMID:12717091
- Cxcr4 (C-X-C motif chemokine receptor 4): treatment, IMP PMID:24955809
- Gp6 (glycoprotein 6): ameliorates, ISO PMID:33556561
- Mtor (mechanistic target of rapamycin kinase): treatment, IMP PMID:24602288
- F13a1 (coagulation factor XIII A1 chain): ISO PMID:9550516
- Ddx3x (DEAD-box helicase 3, X-linked): ISO from ClinVar PMID:25741868
- S100b (S100 calcium binding protein B): ISO from CTD PMID:19027832 | disease progression, ISO PMID:19505208
- Nf1 (neurofibromin 1): ISO from ClinVar PMID:11292340
- Slc8b1 (solute carrier family 8 member B1): IEP PMID:23564126
- Kansl1 (KAT8 regulatory NSL complex subunit 1): ISO from ClinVar
- Hmox2 (heme oxygenase 2): ISO from CTD PMID:16459095
- Nfkb2 (nuclear factor kappa B subunit 2): IDA PMID:17250675
- Cd36 (CD36 molecule): ISO PMID:19064796
- Ifnb1 (interferon beta 1): exacerbates, ISO PMID:29301581
- Mmp12 (matrix metallopeptidase 12): IDA PMID:12783419; ISO PMID:15654856
- Itga2b (integrin subunit alpha 2b): ISO from CTD PMID:9445356

Further genes annotated to more specific terms (12):
Tcf4, App, Sema6b, Zfp292, Cul4b, Ap1s1, Qars1, Gabrb3, Cfhr1, Cnot1, Gsn, Bace1

Identifier: DOID:9002676
Synonyms: Cerebral Brain Hemorrhage; Cerebral Brain Hemorrhages; Cerebral Hemorrhages; Cerebral Parenchymal Hemorrhage; Cerebral Parenchymal Hemorrhages; Cerebrum Hemorrhage
Parent terms: is a Intracranial Hemorrhages
Child terms with annotated genes: APP-related cerebral amyloid angiopathy (2); Intraventricular Hemorrhage (13); Basal Ganglia Hemorrhage (1)
